Relations of Homo sapiens EIF2S1 in MSigDB transcription factor motif sets, through Pathway Commons

EIF2S1 has its expression controlled by ELK1; FOXO4; GABPA; GABPB1; GABPB2; NRF1; REPIN1; SREBF1; TFAP2A; TFAP2C.